# ossification involved in bone maturation

Organism: Homo sapiens
Source: Gene Ontology annotations
Aspect: biological process
Evidence codes: IEA electronic annotation; IMP mutant phenotype; ISS sequence or structural similarity

The formation of bone or of a bony substance, or the conversion of fibrous tissue or of cartilage into bone, involved in the progression of the skeleton from its formation to its mature state.

Genes annotated directly (9):
- ADAMTS12 (ADAM metallopeptidase with thrombospondin type 1 motif 12): involved in, IEA
- ADAMTS7 (ADAM metallopeptidase with thrombospondin type 1 motif 7): involved in, IEA
- EBP (EBP cholestenol delta-isomerase): involved in, IMP PMID:10391219
- PLXNB1 (plexin B1): involved in, ISS; IEA
- RHOA (ras homolog family member A): involved in, ISS; IEA
- RYR1 (ryanodine receptor 1): involved in, ISS; IEA
- SEMA4D (semaphorin 4D): involved in, IMP PMID:22019888; IEA
- XYLT1 (xylosyltransferase 1): involved in, ISS
- ZBTB16 (zinc finger and BTB domain containing 16): involved in, IEA

Further genes annotated to more specific terms (4):
PHOSPHO1, LEP, CCDC154, IGF1

Identifier: GO:0043931
Synonyms: ossification involved in skeletal development
Parent terms: is a ossification; part of bone maturation
Child terms with annotated genes: bone mineralization involved in bone maturation (4)
